Compounds and their targets, DGIdb
Organism: Homo sapiens

N-phenyl-5-phenyl-pyrazolin-3-yl amide derivative 1: CNR1 (TTD)
N-phenyl-5-phenyl-pyrazolin-3-yl amide derivative 2: CNR1 (TTD)
PMID26161824-Compound-68: CNR1 (TTD)
Pyrazole derivative 12: CNR1 (TTD)
Pyrazole derivative 18: CNR1 (TTD)
Pyrazole derivative 35: CNR1 (TTD)
Pyrazole derivative 39: CNR1 (TTD)
Pyrazole derivative 5: CNR1 (TTD)
Pyrazole derivative 53: CNR1 (TTD)
Pyrazole derivative 54: CNR1 (TTD)
Pyrazole derivative 58: CNR1 (TTD)
Pyrazoline derivative 3: CNR1 (TTD)
Pyrazoline derivative 5: CNR1 (TTD)
Pyrazolo[1,5-a]pyrimidine derivative 3: CNR1 (TTD)
Pyrazolo[1,5-a]pyrimidine derivative 5: CNR1 (TTD)
Pyrazolo[1,5-a]pyrimidine derivative 9: CNR1 (TTD)
Pyridotriazolopyrimidine derivative 1: CNR1 (TTD)
Pyridotriazolopyrimidine derivative 2: CNR1 (TTD)
Pyrrole derivative 4: CNR1 (TTD)
Pyrrole derivative 5: CNR1 (TTD)
Sulfonylated piperazine derivative 4: CNR1 (TTD)
1,2,3-triazole derivative 1: CNR1 (TTD)
SR141716A: CNR1 (TTD)
V-24343: CNR1 (TTD)
1,2,4,5-tetra-substituted imidazole derivative 2: CNR1 (TTD)
1,2,4-triazole derivative 2: CNR1 (TTD)
Aminoazetidine derivative 2: CNR1 (TTD)
Aminoazetidine derivative 5: CNR1 (TTD)
Aminoazetidine derivative 8: CNR1 (TTD)
Azetidine-1-carboxamide derivative 2: CNR1 (TTD)
Azetidine-1-carboxamide derivative 3: CNR1 (TTD)
Benzimidazole derivative 2: CNR1 (TTD)
Diphenyl purine derivative 1: CNR1 (TTD)
Diphenyl purine derivative 2: CNR1 (TTD)
Diphenyl purine derivative 5: CNR1 (TTD)
Furopyridine derivative 2: CNR1 (TTD)
Heterocyclic-substituted 3-alkyl azetidine derivative 2: CNR1 (TTD)
Imidazole derivative 4: CNR1 (TTD)
N-phenyl-5-phenyl-pyrazolin-3-yl amide derivative 3: CNR1 (TTD)
Pyrazole derivative 13: CNR1 (TTD)
